hsa-miR-148b-5p (part 2 of 2)
Homo sapiens, DIANA-TarBase v9

Targets supported by PAR-CLIP, continued:
ZNF292, BRD2, MYBL2, RAB4B, GTF3C6, FBXL15, PMF1, GAL3ST1, RACK1, PLIN3, HEXA, YIPF2, EBPL, CPS1, SRP19, HSPB8, CORO1C, ZNF652, SPOP, GALNT3, RPS19BP1, STT3B, IDH1, ARHGEF10, SMIM10,
SLC45A4, PIAS4, TCF20, KATNA1, TXLNG, MRRF, TAF3, USP47, GOLGA2, NFKB1, RCC1L, BTF3, ARFGAP2, TBC1D17, BBIP1, VDAC2, RAB5C, JUP, FAM32A, IRS1, MANBA, ZC3H13, GTPBP4, TPM2, OTUD5,
MRPS7, GFER, SLC25A28, FTH1, MED8, WDR81, DSN1, CXCR4, MPHOSPH9, UBR7, NSRP1, ITGA3, FBXO17, ADCY1, ACBD3, PROSER2, DNPH1, UBTF, ST14, PPP1R9B, PHF21B, CD9, WNT7B, FOXA1, PTPN23,
RASSF3, SMPD1, CLDND1, DGCR2, RPL5, UQCC4, TBC1D30, ZNF614, ITPA, RAN, USP1, SLC33A1, NUP62, NHS, MAP2K7, ABHD17B, NCOR2, CYB5R5, SRGAP2C, XRCC6, BCL2L11, PARP9, FBRS, NRBF2, TIMM17A,
PHLDB2, MRPL52, LDHB, ZIC2, SNX5, GPR35, GRWD1, AHNAK2, ERBB3, DDX47, BCLAF3, ABT1, NFYA, B4GALT5, ADISSP, UBE2S, DNAJA2, TIMM10B, NES, MMS22L, DBN1, ABTB3, SEZ6L2, SPEN, POLR2A,
NECAP1, KHSRP, KIF18B, FAF1, ZNF772, LCK, CDC73, PHRF1, COPE, TAF1A, FOXN3, SHANK3, ARRB1, TCF3, LASP1, MRPS17, PCDHB2, CDKN1B, SNX3, RBBP6, TMEM259, H2AX, ARF5, ZBTB7A, NPC1,
HERC4, KCNK6, H6PD, PPIL1, RPAP1, TTC27, COX5A, PLP2, RPL32, CTRL, LUC7L, PNPO, ATP5F1A, PTCD1, FNBP4, WDR77, TXNL1, SORBS3, GNAS, ABR, KIF13B, ACO2, EEF1AKMT4, CPEB3, JADE3,
CHST12, ARMC1, PITPNM1, CNNM3, GNB2, WDR47, SRCAP, SH3GL1, FADD, MEN1, MFAP3, ARHGAP29, ILRUN, TNFRSF21, ASF1A, ZNF490, CMPK1, PDPR, ALDH7A1, TRAFD1, MESD, RTL10, TMEM9B, PPRC1, NPC1L1,
TPM4, MMADHC, HMBOX1, WAPL, TTC39A, RPL23A, PITRM1, SESN3, PPP1R18, EDC4, C8orf33, CLN5, NT5DC3, DUSP8, FBRSL1, CPSF1, KARS1, SWAP70, CHRNB4, GADD45GIP1, MRPS30, MKRN3, MANEA, RAPGEF1, F11R,
PADI2, WDR54, LMNB2, ARHGEF11, CNOT6L, SLC35C1, FZR1, ORMDL2, ARHGAP30, AIMP2, SHPK, WDR13, MTHFD1L, PTPN3, SCARB2, SETD1B, JPH1, ZNF564, HAUS2, USP38, RFC1, MGAT2, MRPS18B, HINT3, FPGT-TNNI3K,
NKX3-1, AGAP1, VASH2, PAXBP1, LITAF, RBBP7, NDUFV1, FASN, PLA2G6, MAPK7, DIMT1, SCD, TOR1AIP2, GRAMD1B, ABCF3, CNIH1, PML, VCP, FITM1, NAGPA, DDB1, FASTKD5, FRMD6, DVL3, RAB21,
DHDDS, YWHAQ, GAS6, PTPRU, RAB6A, TRIB3, CDK8, SMARCC1, DVL2, PDIA3, LRRN1, SOS1, WDR36, ZCCHC8, CSTF3, EIF3H, SUPT4H1, RPL13, TIMM50, ELP6, SF3A1, RITA1, CHCHD3, RPL22, FER,
FIGNL1, NSMCE3, GAS2L3, FCHSD2, NEURL4, LSM8, ANKLE1, FTL, ANLN, ODF2, PRKAR1A, CORO1B, NAV1, TMCO1, PPIB, CANT1, DNAJC9, SYT16, CDK16, ARFGAP1, EXO1, VARS1, CALD1, RNF44, BAG4,
PGAP6, WWTR1, GON4L, MAP3K10, HNRNPL, ZNF525, SULF2, TP53, SMARCB1, SRSF1, EZH2, ITGB4, BDNF, RPS11, CHERP, SZT2, PIP5K1A, RHOBTB1, CDK6, ZBED6, DNAJC3, MMACHC, RSF1, RPS6KA2, TUB,
REPIN1, RCC1, TMEM184B, CPSF7, DR1, RNPS1, CPEB2, YBX3, HNRNPA2B1, AQR, ZNF800, DHX57, PARD3, NOB1, CC2D1A, TMEM94, FAM135A, SAR1A, DDX23, PTPN9, PRR14, SACS, CHMP2A, TMEM129, SNX27,
SNX8, H2BC7, PARD6B, POLR2H, DNTTIP2, DCTN1, ALDH3A2, UNG, LCOR, SLC30A1, NOM1, SEC14L1, DCTPP1, COPRS, CCND2, IER3, TENM3, PFDN5, PANK2, DDX46, LCLAT1, PYCR3, RNPEP, PEX26, METTL25B,
TBCC, CLDN14, IMPDH2, TRA2B, TAF1D, TKT, YIPF3, AGGF1, UNC45A, HDAC1, RND2, PODXL, QRSL1, UTP6, SEC61A2, BCORL1, SLC39A7, ZNF680, TOE1, CSNK1D, GNB1, CYB561, ENGASE, SSR1, CRIM1,
TRUB1, ZXDC, PATJ, NGFR, TLNRD1, FUCA1, ZNF721, DDX10, GPAA1, UNKL, MAZ, HMBS, ARHGAP5, NXT2, ADAMTS14, ZNF546, POMGNT2, SENP3, RBM19, CASZ1, PRRC1, PSMD10, TIMM9, FGF2, PTBP1,
R3HDM1, PSMC3, TNIK, IFT46, RNF38, CENPO, GAS7, FSTL1, GPS2, PVR, STXBP1, SCAP, H2BC14, WRAP53, HMOX2, CSRNP1, PPP2R2C, LTAP1, CAMK2N1, COPS7B, LZTS2, MRPS26, MAB21L2, DNAH1, LHX5,
SACK1G, HSPA1B, SHTN1, ZMYM3, PMS1, UQCRB, CKAP2, ETV5, GTF2H5, ASH1L, CAPZA1, ITGA6, LUZP1, RER1, RAB1A, ZNHIT1, PCBP1, EPHA2, ATP6V0E1, MARCHF6, IFIT5, MARK2, CDC5L, TPD52L2, THRAP3,
PCDH10, LEO1, CKAP4, CHD1, CCNE2, TRIM26, APLN, SLC16A1, TMEM186, ADGRL2, TFE3, SLC35A5, HNRNPC, SEC13, ACP7, SLC2A4RG, STAT6, METTL13, FAM53C, RBM27, TGFBR2, CRACD, SPR, ORC6, KCNH6,
ACAA1, MRPL3, RNF26, MFAP3L, ABCB7, GRIN1, INO80, ZNF696, PPP1CB, PPP2R1A, E2F4, SLC26A11, DYNLRB1, GPRC5C, PFKL, AGPAT5, PAK6, NACC2, DDIT3, BTBD10, RBMXL1, PSMA6, PPIP5K2, PRMT1, TRMT10C,
ZNF675, DAP3, UBL3, NAT10, FARSA, COLEC12, RAD54L2, SRSF3, CACNB3, NR2F2, CCDC9, POLR2B, PLOD3, SRFBP1, PALM2AKAP2, SAMD4B, PSMA4, PSD4, CRB3, DSC3, STK38L, MCOLN2, TBL2, PHF20, ZFP64,
CARS1, AEN, DHRS2, DCAKD, SCAMP3, CCDC3, SLC38A12, ZNF8, QRICH1, CDK2AP2, S100A16, NMD3, EIF2B5, NUP188, ATF7, ANTKMT, LSM3, PURB, DUSP7, MLLT6, CRNKL1, EDEM3, ADGRL1, THOC1, TTYH3,
ZNF789, INTS11, NDFIP1, HK1, H2AZ1, NUP93, PSMF1, GAS2L1, CD164, FITM2, TRIB1, LDHA, AHCY, COPZ1, ZNF699, MTMR9, OLR1, WWC1, SLC25A5, EIF3L, RPL7A, CMYA5, ZNF581, ZER1, ACVR2B,
TNRC18, TMED10, ANKLE2, STX1B, SDHB, RGMB, MRPL42, YWHAE, CIPC, PDIA4, SNHG32, NME1-NME2, LCN2, MLF2, MMP24, TPT1, CCT3, TMTC3, NRF1, IDI1, SDHAF1, NCS1, NKRF, MMD, CAPZB,
SKA3, CXCL5, RPS6KA5, PM20D2, RAB11FIP3, CLPP, IMP3, IGSF8, BANP, PPP1R12C, EPOP, LRRC20, SOX5, RYR1, CTSH, IQSEC2, MIDEAS, HNRNPU, TTC4, VAMP3, FAM110A, USF2, H2BC17, CTIF, SYNGR2,
MUC13, COPG2, LOC128125816, AMPD2, CEBPZ, UNC5B, CCDC88C, DEDD2, MDM2, ERRFI1, GNE, L3MBTL4, KMT2E, HDAC7, ESRP2, TUBG1, PLAU, GPI, GATAD2A, CALR, BAG3, SDHAF2, CDC25A, ATP1B1, SEPTIN9,
TRMT2A, CHAMP1, TRIM36, GPANK1, TBP, NR4A2, THUMPD1, PLCG1, ZNF503, BAG6, EPHB2, RAB11FIP5, GMIP, NIPAL4, PANK4, SPATA2, UTY, GSE1, RO60, FDFT1, NOTCH2, SUCO, CNOT11, SYNGR1, NSMCE4A,
RANGRF, EIF4H, RANGAP1, BIRC5, SEL1L3, TMEM50B, DCAF4L1, S100A11, RBM15B, PPP2R3A, PRPF19, MPLKIP, ADSS2, SBNO2, RECQL5, MAP2K2, CHMP1A, ZFP36L1, RIMOC1, PRDX4, GUF1, CH25H, TRIR, DKK1, PPFIA2,
RIMKLA, DDIAS, ARHGEF5, WDFY1, POMT2, PHF1, ABCF1, COL6A2, ARL6IP1, SLC7A5, PKMYT1, PUM2, DLG5, MAP7D1, SDC1, TENT5C, ATP5PD, RPL38, RNF14, MBOAT2, RBM23, SFPQ, ARHGEF17, SLC25A4, GMCL1,
AP3B1, LRP5, RGS1, LAMC1, CBX3, DUSP6, CTDSPL, MKRN1, AAAS, EP300, RIOX1, BSPRY, MAT2B, KLHL24, MDK, SMARCD1, FAM234A, EPB41, MKI67, DENND4B, HECA, RTEL1, ARID4B, RFWD3, RRP12,
RIMS4, USF3, CCDC14, ITPR3, SSNA1, KTN1, TFB2M, SOD1, H2BC12L, ZBED4, TOP1MT, NKX6-1, SRSF6, PBK, IRF4, TPGS2, TUBB4B, CDC42EP1, AMOTL1, RNMT, PRMT5, ATP5F1B, ZNF397, LRRIQ1, WDR82,
PNN, OTUD1, ZNF710, TMEM242, STK11, PKN2, NOL11, LETM1, PLXND1, KCTD2, TRAM1, FIP1L1, ITGB1, PABIR2, ARID3A, CCNL2, ZNF253, PHLDA1, TXNDC12, TNFRSF10A, FCER2, PTK2B, SH2B3, BAIAP2L1, MECP2,
DDI2, RPL27, PSMB2, MT-CO1, POLR2E, CHCHD2, RRM1, SCO2, CASP7, GRK2, PARL, KRI1, RYBP, SMC1A, GUCA1B, SNRNP70, AP2S1, ZNF281, RPS21, SLC25A32, PEX6, PIP4K2A, YOD1, CCDC127, U2SURP,
RAF1, THEM6, TRAF4, WWC2, DNAJB11, NHLRC2, FBXL18, TOB2, IGF2R, RRAGA, DIDO1, CD48, TYW3, SLC36A1, SSU72, BIN1, TTC8, PIK3CB, VPS8, YARS1, ICE1, VAV2, UPF3B, MTSS2, WDR45B,
SOX9, CCHCR1, MKNK1, FLNC, AGO3, ZNF717, ZNF329, GNA11, METTL9, ILKAP, MSN, CNST, PPP1R13L, INF2, GLYR1, VAMP4, DNAJC22, ATF3, DNAJB1, MLX, IL6R, ZFYVE1, PLEC, TRAK2, AIP,
RAD1, UBE2G1, LACTB, SGK1, KANSL1, PPL, ABL1, ESPL1, ARAP1, MYL12A, EXOC7, ITSN2, ZNF75A, POLG2, COX11, NXPH4, MOGS, STAM2, YWHAG, EPRS1, FNIP1, SYCP2L, TUBGCP2, TNFRSF12A, MSX1,
TGIF2, FZD5, MOB3A, H2BC13, ANKRD18B, ARF6, BRD10, ZNF766, BTD, SMAD3, RTF1, IVNS1ABP, TCP1, LRRC58, PKP1, GPRC5A, DDX3X, ATP5MC2, EIF3F, EXOSC8, TTLL12, CTDSP1, ZNF217, LTBP3, ATP6V1G1,
SAP30BP, GPN3, FBXO41, ZNF395, NEK9, RERE, ZRANB2, GINS3, CDKAL1, SCRIB, SCML2, DPP8, NSUN4, HOXB13, ZNF264, MATN2, ADAR, RBBP8, PGAM5, AGBL5, GATA3, RNF6, RBM26, GINM1, TACC2,
HMGCS1, SYNPO, MAP3K14, FOXC1, SQSTM1, EZR, BTN3A3, MRPS22, NSUN2, PRKRIP1, DDA1, FZD6, CAPZA2, ATP13A3, PABPC3, ODR4, ADNP, PRELID1, POM121, SEMA3D, IP6K1, FAM13A, PCYT2, IDH2, URGCP,
SNX11, TRIM14, RARA, HS6ST2, FOXP4, POLR3G, CLN6, BICDL1, RRAGD, ZNF516, SAMD11, RASD1, PRMT7, TIAM1, FLII, COLGALT1, POLQ, ZNF532, STX6, BAHD1, BCAT2, RETSAT, CTSZ, MTIF2, DDO,
PHF20L1, CASKIN2, TBX3, ZMYM1, BAHCC1, GNPTAB, ZNF260, TAF6L, CD2BP2, YJU2, ARID1A, CAST, ABCA2, USP19, RASAL2, DHRS11, FBXW5, CDK11B, PLK2, KLHL28, SCAF8, CDON, LRRC8A, ZFAND1, TOMM5,
MDH2, HSPA5, FOXJ2, NOLC1, ALDH18A1, RAB14, SENP2, PNPLA6, PPP5C, EIF2S1, FANCM, SLC7A1, GPD2, STK35, DDX19A, SEC23IP, NCAPG, USP11, COBL, TBX15, MYO1C, HERC6, SRSF11, MAGOH, DHX38,
SLC17A5, LRRK1, SRGAP2, ANKRD13A, COL4A6, EEF2, ATG13, PHF13, ATXN1, RAB5B, GPATCH2L, ASB1, SH2B1, TSPAN18, DBF4B, GAN, EPCAM, SPATS2, LOC128125822, GNAI2, FUBP1, SNAPC4, RPS9, ADIPOR2, UBXN8,
RALGDS, BCAR3, CCDC183, CNN3, CHCHD5, MPP7, HARS2, ZNF598, TSHZ1, OSBP2, ZNF335, TRPV1, C11orf58, ABCF2, ACSL1, GTF3C1, GOLPH3L, TRRAP, KIAA0319, FLOT1, CPOX, RRP1, ANP32E, AP3S2, HDHD5,
TMEM201, MMUT, BICRAL, MRPL4, VWA7, UCP2, SUPT6H, RBM3, EIF5, ARGLU1, NET1, SCNM1, MAP4, BTBD2, ARHGEF2, ID3, BAIAP3, ARFIP2, SYMPK, UBE4A, FBXO33, HBS1L, ABL2, EMC9, EEF1A1,
NLGN3, BBS4, GNAI1, KCTD13, MED28, ZBTB18, CEP85L, GGH, CTNS, RNF40, WHR1, PYM1, SAMD4A, SURF6, IRF2, SERTAD2, ZNF763, AURKA, RYK, CDCA4, ST3GAL1, REL, EPHA1, SELENON, CFL2,
DDX17, ISYNA1, RAB3A, REEP5, TUBG2, NUP107, EDRF1, PRKAB2, RNF10, AGRN, USP30, CHKB, NUSAP1, ATF6, NCOA4, ATG2A, GOLGA4, BLZF1, HNRNPM, TPD52, TTLL7, PAFAH1B1, PNPLA8, VCL, ELOC,
GAA, FANCG, ASAP2, RBM14, AHSA1, CLK3, NTMT2, ALG8, LRSAM1, RAB23, DHX37, HDAC2, TAF8, PRNP, KLF11, NXF1, PFKFB3, DNAJB4, H3-3B, BPNT2, CHD4, NDUFA1, GMPS, ZC3H7B, CDS2,
FARSB, GPS1, MIER1, STARD4, MTMR3, BUB1, PRRG1, MGAT4B, LRRC8B, USP36, PLAG1, SERBP1, SART1, UFC1, TSPAN14, ETV6, MAPK8, MICALL1, HNRNPH1, TAF5L, COMMD10, SLC25A11, CDC20, TNKS, MAFK,
DYNC2H1, SLC44A4, LTO1, RSL1D1, NUDCD1, RCHY1, USP25, TXNDC11, FAM53B, GLE1, GNL3, PIK3R5, SLC4A5, CUL4A, NOSIP, SLTM, KIF1C, THOP1, TRIM37, KIFBP, SREBF2, SLC39A14, DNAJC2, WDR26, VBP1,
EPB41L1, CCDC85C, PPP1R12A, DUS3L, DUSP4, ATRN, ITGA5, GPATCH4, VAPA, PARP1, UBE2M, TRIAP1, SLC4A2, PSIP1, FBXL3, ZNF226, KCNA3, NUP153, LMAN2, H1-0, CCDC186, MOSPD3, TXNDC16, TPCN2, TNK2,
LYN, DNAAF5, LGALSL, STEAP3, WWP2, STEAP1, GABPB1, TFIP11, RNF214, MYO1D, SMOC1, FADS1, DGCR8, CDK2, AGO4, UTP14A, ZCCHC24, SLC20A1, NIFK, HTATSF1, MYO18A, PUS1, BMI1, NR1D1, RNF123,
CCR6, PSKH1, ZNF436, PKD2, SEMA6B, SENP1, POLA1, NF2, FGFR2, ALKBH5, FHOD1, PSMD8, ESF1, SCARA3, DAB2IP, UBE2D3, PHF6, PPTC7, FHIP2B, KMT5A, RARS2, SIAH2, PAF1, PTK2, DCAF7,
BARD1, EI24, SPG7, CHD3, DTX1, SLC4A7, SLC25A16, STK3, RNF11, FKRP, MEPCE, NDST1, XPO6, PPP4C, SDHC, DNM2, RPL18A, NDEL1, ZNF526, HPCAL1, CALM3, USH1G, PLEKHB2, PGM1, KDM5C,
ITIH1, PI4K2A, PTPN11, CLSPN, NELFE, PDCD11, NSFL1C, ULK3, EFCAB14, POLR1A, MAPRE1, ZC3HC1, SC5D, THOC7, CD99L2, CSNK1G1, GTSF1, SMURF1, YTHDF2, FUCA2, SLX4, SOS2, MYDGF, RELCH, PIP4K2B,
PYCR1, KCMF1, FUOM, DIS3L2, KHNYN, PLK3, DEAF1, MBNL3, UBE3C, CAMTA2, ZNF451, ERVK3-1, AP2A2, G2E3, RPL26, PTGS2, NUAK1, CSNK1G2, THOC5, NHSL3, HAX1, FNBP1, PEX1, MEGF8, PDE4B,
COMMD7, TRIP10, MPG, AP1B1, TMCC1, RNF114, TSEN54, DCTN6, RELA, MON1B, THAP5, RUNX3, ELFN2, KRT81, ARL2, LIN54, CLEC2D, AHR, ZNF3, RALGPS2, POLE, DAZAP2, PTPN14, MT-ND1, CAVIN1,
ZWINT, EEF2K, FEZ2, NCOA3, PGD, OBI1, TICRR, PUS3, ABCC5, TMED5, ACADVL, ZNF592, PSMC2, LAMTOR4, GNAI3, OGDH, ENAH, FADS2, RAI1, NDUFS2, GGA3, CTTNBP2, SLC30A9, CHAF1B, CPSF3,
MKLN1, DUSP5, DAZAP1, HNRNPA0, MIA3, LENG1, MAGED1, SLC39A6, EIF3G, SLC25A38, AFF1, LRRC42, KREMEN1, BRPF1, FHL2, OSTC, TCF4, ADM2, TGFB1, SPPL3, ALG11, ERLIN2, ATAD2B, ARMC8, RPS13,
TMEM68, CUL7, REEP3, KAT2A, BLOC1S2, KCTD5, STRN3, RBM33, SIGMAR1, PLEKHM3, SMNDC1, FOXD1, CERS2, ZNF121, USP37, DSTYK, TWF1, PIP5K1C, GPR108, THRA, PBX1, C6orf89, P4HB, CRK, COA7,
SUMF2, TES, SLC6A9, HM13, TM9SF3, GIPC1, PPP3R1, P3H4, PRKD3, BDP1, F2R, POLR3D, POLR3A, CENPQ, RABL6, DYNLL1, BCL9, JUNB, ZC2HC1C, RAB11FIP1, STK40, PLD6, CLK2, PTPRG, OSBPL8,
EPC2, CEP295, HDGFL2, ZKSCAN1, NME6, ZDHHC18, SCAF4, RBFOX2, TBC1D8B, CDC123, WIPI2, SLC8B1, SLC26A6, ERCC6L2, EXOC6B, MYL6, CD74, RIOK3, CKAP2L, ADIPOR1, OGT, GPC1, RTKN, RFK, TAPBP,
SOAT1, CDCA7L, KIAA1191, HNRNPR, CENPK, PCGF5, ATF2, RPL11, TFRC, RNF145, OAS3, TMEFF2, YARS2, ZNF7, FCHSD1, SPATS2L, ADORA2B, MAPK1IP1L, SRP68, ZSCAN12, IFNAR2, NFKBIE, ASAH1, RPS19, ZNF552,
ERBIN, CD59, MYH15, UPF1, UBAP1, C8orf58, ENSG00000258529, OXSR1, SH3KBP1, FDXR, ANXA3, HSPH1, KDM6B, CCDC92, KLHL36, EEF1A2, SHC1, USP40, ZNF473, OR8S1, NDUFB11, NOL8, GJC1, PPP1R3C, ZMAT3,
NAMPT, SRSF10, VTI1B, SF3B2, FCHO2, ETS2, OLFML2A, SARS1, ATP6AP1, DDX6, CRKL, PPP4R1, SACK1H, SMARCAL1, MLST8, STAT5B, COPA, TJP3, MARVELD1, SPIRE1, PTPRS, P4HA2, IRX3, IFRD2, PPP1R8,
TXN2, PRR14L, RPAP2, ZC3H12A, RFC4, BOD1L1, SETD6, DOP1A, LRIF1, SURF4, TMED9, TNS3, KLHL42, BRWD3, MICAL3, PLCG2, TEX10, OSER1, GID8, QKI, MCM8, ASNSD1, TMEM18, CEP250, CTSA,
TRIM25, HOMER2, SF3A3, SKP1, ODC1, TBPL1, PRPF40A, PLOD1, SNX13, AKAP12, ALAS1, AKAP13, PCBP4, ZMYND11, FNDC3A, SGPL1, UBQLN2, TTBK2, NUBPL, GGA1, RRS1, DHCR24, CD2AP, VEZT, MON1A,
LUC7L3, SMIM14, ABHD14B, LRP10, IRF2BP1, MED10, FNBP1L, SKA1, HMGB2, KXD1, KLHL18, CNPY4, USP28, RTN4, TERF2, USP42, FLAD1, ALDOC, DIPK2A, DPCD, DNAJA1, PDXK, SEMA6A, KLC1, ERLIN1,
MT-CYB, TRIM59, TLE3, CNTROB, CDC37, FERMT2, CASP2, RHOF, SEMA4B, RAB11A, WARS1, ZSWIM4, HDAC5, DHRS7B, KIAA0513, ENO1, YME1L1, NDUFB10, CTNNBL1, AAK1, RGP1, ANP32A, GDI2, MYLIP, BIVM-ERCC5,
DDIT4, LZIC, PHF12, TNIP2, TERF2IP, PEDS1-UBE2V1, RBMS2, FEN1, UNC5C, DHX9, ZC3H12C, LOXL2, LIMK1, ISG20L2, CSPP1, UCK2, TMEM132A, GEMIN4, AKT1, LRP3, CXADR, GRIA1, SLFN5, TESK1, DDX21,
SRC, KRT19, RADX, TARBP2, TTLL5, CDC42SE1, IPO8, NUP88, HSP90AB1, CLP1, CAMKK2, RCOR3, SEC24A, OTUD3, RPS6KA4, EEF1G, TUBGCP3, TMEM54, CCDC124, ANKHD1-EIF4EBP3, MAP2K1, FEM1A, WASL, ACACB, DVL1,
DCUN1D2, ADAM9, VPS4B, AP3D1, SEMA4D, MATR3, TOR3A, CCDC117, LRIG3, KLF13, STXBP2, B4GALT1, RNF220, PATL1, ALDH16A1, PSMC5, USP10, GEMIN5, INPP5D, ZNF791, PPP1R3E, HOXC11, EHBP1L1, BRF1, SGF29,
SLC29A2, SPECC1L, NUP37, HSPA8, CCDC177, DNMT1, UBE3A, SCYL1, MED15, RPS4X, HACD2, CSE1L, ZEB2, DDX27, GAPDH, KIF20A, DPY30, RGL3, LMNA, POLR3B, NHLRC3, LMX1B, AXL, TARDBP, DOT1L,
TROAP, NTAN1, CDC42EP4, USE1, TFAM, AFG2B, DOK4, HMGN1, GCC1, BCOR, CINP, OGFOD1, SMG9, DFFA, MSH6, HEATR1, SNRPG, CHCHD1, ZMIZ2, DMD, LARS1, GPAT4, YWHAH, DAD1, HSF1,
CRTAP, DUS1L, IER5L, FAM199X, CAPNS1, NTMT1, LAPTM4B, EIF4E2, RPL15, SLC31A1, SNX33, BACH1, DESI1, C1QBP, POLDIP2, BSDC1, ADM, HYPK, ARID5B, LIPA, MLH1, PCDHGA12, ZBTB11, ZFAT, CDK9,
LINC03040, MARCHF8, VPS26A, TGFBRAP1, CUX1, PPP1CA, CCNB1, FOSL2, SEC23B, GALNT11, AP2A1, FUS, PDIA6, TSR2, RNF41, NUP98, GMEB2, ZNF134, KIF2C, EFHD2, NLGN2, CNOT8, AMMECR1, NASP, FRAT2,
MAPK1, CLSTN1, DCBLD2, COL18A1, ATP11A, BTBD7, HMGA2, ZSWIM8, ATP2B4, UBR3, CLNS1A, STAG1, NDC80, GATA2, PRC1, PRAME, CDKN3, PLXNB2, CRAMP1, MMP14, CBX5, PAFAH1B2, IRF3, KYAT1, DDX20,
RTTN, GADD45A, KLHDC10, FBXO38, NSD3, EGFR, TFDP1, PCGF2, NEMP1, RRAGC, CDR2, MBTPS2, ZNF460, MAP3K9, HIP1, ATG16L1, SLC26A2, ZXDB, EXTL3, ATAD2, E2F7, KCNK5, MAVS, SRSF7, ZNF713,
NECTIN2, BCL2L1, NCSTN, TSC22D3, HAT1, CHP1, PSPC1, VGLL4, CADM4, KPNA6, PSMA7, PAWR, RASSF7, C3, EGR1, ATP6V1C1, SP3, LRPPRC, AAGAB, EBNA1BP2, NFE2L1, MCM7, CSNK2A3, NOL7, PCDH7,
CDK13, TMEM178B, HMMR, MKNK2, C1GALT1, KDELR2, ZFP62, MRFAP1, NETO2, ZZZ3, EXOSC10, KDM1A, PPIA, NUPR1, PGRMC2, SLC71A1, TMEM109, APEX1, NQO1, RBM47, RFX7, PHC3, JUND, CLIC1, MRPS34,
EAF1, GAK, CHEK1, TSC22D1, CWC15, DCTN4, RUNX1, DBNDD1, GCSAM, VSIG10, ZNF679, AURKB, ZNF678, CPNE7, PBDC1, ATP1B3, NMT1, SIK3, DNAJC14, KDM4A, EPS15L1, SDC3, NRBP2, LHX4, ASB8,
ARRDC2, TUBGCP4, NSD2, PSMD1, NOC3L, ASCC3, HNRNPA3, TMEM185A, UTP25, SESN2, MSMO1, SRSF9, CHST6, WBP2, RIPK1, RPS23, ERCC6L, SHISA9, ACTN4, SGSH, LATS1, VRK3, UQCRC2, RPL31, NKTR,
TNFRSF18, GCNT1, ERCC2, TSPYL1, MRM3, TRAPPC8, HOXB2, BCAP31, RNASEH2A, DIAPH2, NPM1, DCAF11, EEIG1, NLRX1, SBF1, UHRF1, ATP5PO, PPM1G, STING1, TMEM121B, ZNFX1, GLRX, SYNJ2, TAF4B, IGBP1,
PIM1, COX10, RCN1, RHOA, RIC8A, NPM3, HMCES, RUSC2, NAA60, SGK3, NCOA5, KIAA0930, GNL2, KDM4B, RAD23A, ANO1, PREPL, VSTM2L, WDR18, EIF3M, ARFGEF1, PRUNE1, ARLN, CNOT2, CHST3,
NFIX, CDIP1, ANKS1A, POLG, CBARP, IPO5, BTG2, GNL3L, PDP1, LRFN4, FBXO42, IGFBP4, ASXL2, SAE1, TARS2, DMXL1, LMTK2, VPS28, ADRM1, ATMIN, ABHD10, SNRK, AMZ2, NKD1, OBSCN,
PIWIL1, WASF2, RASGEF1A, YBX1, TSSC4, MARK1, ARHGAP23, SCAMP1, HIP1R, CSNK2A2, BTG3, RNF207, FGFR1OP2, SACM1L, SNAP23, SLK, ZMAT2, TSPAN1, HSPG2, DGKZ, TMEM214, AKT3, FUT1, MUC5B, TBC1D4,
PPIG, POM121C, ABHD12, AGR2, ZC3H18, HERC1, CAMSAP1, DNMBP, MIS18A, HOXA9, DEPDC1, AIMP1, SRRT, CRABP2, MAP1LC3B, MORF4L2, HIF1AN, STK4, SETDB1, STMP1, STK17B, HELLS, FAM111A, GLI2, HP1BP3,
IQGAP2, CMTM7, PFAS, KIF7, SUV39H1, SLC39A10, SIPA1, PAM, SLC25A25, FKBP11, SLC30A5, LTV1, TNK1, KRTDAP, RAP1GAP, SYDE1, FRAT1, BCCIP, DTL, RGS14, TCF7, SEC11A, KLHL11, LIMA1, GRK6,
SDC4, WHAMM, MAK16, EDF1, FHIP1B, ZBTB10, RAP2A, UBA52, MAPRE2, STIP1, SGPP1, CSNK1A1, GMPR2, ATP6V0B, MRPS23, MID1, TAF4, RHBDD2, PRR12, CREB5, KIF3C, EHF, BCLAF1, OARD1, TMX1,
CAPN7, HSPBP1, KIF13A, TWNK, WDR20, DHX16, RNF168, ANKRD11, CD151, NFIL3, TAF12, CSRP1, SAP18, MTCL1, ZNF384, ATXN2L, BCAP29, SIN3A, ZBTB40, NFX1, UBE2R2, TNRC6A
